ptosis
Rattus norvegicus, Alliance of Genome Resources disease annotations

An eye disease characterized by the drooping or falling of the upper or lower eyelid.

Identifier: DOID:0060260
Synonyms: blepharoptoses; blepharoptosis; drooping eyelid; Eyelid Ptoses; eyelid ptosis
Parent terms: is a eyelid disease
Child terms with annotated genes: Baraitser-Winter syndrome (9); Ohdo syndrome (2); 3MC syndrome 2 (1); congenital fibrosis of the extraocular muscles 2 (1); Oliver-McFarlane syndrome (2)
Evidence codes: IEA electronic annotation

Associated genes (9):
- Tubb2a (tubulin, beta 2A class IIa): implicated via orthology, IEA based on TUB2 (Sce)
- Tubb6 (tubulin, beta 6 class V): implicated via orthology, IEA based on TUB2 (Sce)
- Tubb4b (tubulin, beta 4B class IVb): implicated via orthology, IEA based on TUB2 (Sce)
- Tubb3 (tubulin, beta 3 class III): implicated via orthology, IEA based on TUB2 (Sce)
- Tubb1 (tubulin, beta 1 class VI): implicated via orthology, IEA based on TUB2 (Sce)
- Tubb5 (tubulin, beta 5 class I): implicated via orthology, IEA based on TUB2 (Sce)
- Tubb2b (tubulin, beta 2B class IIb): implicated via orthology, IEA based on TUB2 (Sce)
- Tubb4a (tubulin, beta 4A class IVa): implicated via orthology, IEA based on TUB2 (Sce)
- Foxc2 (forkhead box C2): implicated via orthology, IEA based on FOXC2 (Hsa)

Further genes annotated to more specific terms (15):
- Acta1 (actin, alpha 1, skeletal muscle)
- Acta2 (actin alpha 2, smooth muscle)
- Actb (actin, beta)
- Actbl2 (actin, beta-like 2)
- Actc1 (actin, alpha, cardiac muscle 1)
- Actg1 (actin, gamma 1)
- Actg1-ps4 (actin, gamma 1, pseudogene 4)
- Actg1l1 (actin, gamma 1 like 1)
- Actg2 (actin gamma 2, smooth muscle)
- Colec11 (collectin sub-family member 11)
- Kat6b (lysine acetyltransferase 6B)
- Med12 (mediator complex subunit 12)
- Phox2a (paired-like homeobox 2a)
- Pnpla6 (patatin like domain 6, lysophospholipase)
- Pnpla7 (patatin like domain 7, lysophospholipase)
